Cell type: Cancer cell, Undefined, Astrocytoma
Species: Homo sapiens
Database: CellMarker 2.0
Cell Ontology: CL:0001064
Papers: Comparison of expression and proliferative effect of pituitary adenylate cyclase-activating polypeptide (PACAP) and its receptors on human astrocytoma cell lines. Journal of molecular neuroscience : MN 2014 (PMID 25091859)
Tissue: Undefined
Condition: Astrocytoma

Marker genes (3):
- GFAP (glial fibrillary acidic protein): experiment (PMID 25091859)
- A2B5: experiment (PMID 25091859)
- APC (APC regulator of Wnt signaling pathway): reported as GS; experiment (PMID 25091859)
